# positive regulation of sclerotome development (GO:0061189)

Organism: Mus musculus
Source: miEAA, GO Annotations indirect mature

microRNAs (11):
mmu-miR-126a-5p mmu-miR-17-5p mmu-miR-1912-3p mmu-miR-210-3p mmu-miR-344d-3p mmu-miR-344e-3p mmu-miR-410-3p mmu-miR-425-5p mmu-miR-669a-3-3p mmu-miR-669a-3p mmu-miR-669o-3p
